Organism: Homo sapiens
Source: Harmonizome dataset TargetScan Predicted Conserved microRNA Targets
Set type: microRNA
Association: target gene-microRNA associations predicted using conserved miRNA seed sequences
Measurement: association by computational motif search

Genes (158):
FAM20A, TMEM67, GOLT1B, HIRIP3, CTSV, IFNA21, ZCCHC17, TWF1, FBL, PHLPP2, IFNA7, SPCS2, RGMB, BMPR1B, RAB6B, ZDHHC18, SKIDA1, CD300LG, SENP6, ALG6, SYNGR1, CDK6, SELE, WIPF2, MIR9-1HG,
AGO1, RBM12, WTAP, LDAH, ANTKMT, NFYA, KCNC4, PTPRK, FRMPD4, ELOC, ZC3H12B, ATXN10, BIVM, SCRIB, TENM4, SORL1, AFAP1L2, TRAF5, TMEM121, RNF121, DCX, HMGN5, SCGN, DSCAM, MAP3K20,
ZDHHC17, BSN, BAZ2A, TPP1, ATP8B1, GUCY1A2, KDELR3, CKMT1B, ADPRH, PHF21A, SPOCK1, HNRNPU, PMP22, KRAS, ITGA4, CUX2, ERG, AP1S3, BMP6, UBTD2, ZNF148, NOD1, UNC5C, LRRFIP1, SH3KBP1,
RGS4, MYO1C, DNAJA2, ATOSB, XXYLT1, CDC14B, LRATD2, HIPK2, RANBP9, TP53INP2, MED6, NATD1, KDM1B, CSNK1A1, USP42, APH1A, NFE2L1, ELK1, TEX22, CALCR, RXRB, SPTBN1, ACVR2B, MTDH, YBX2,
IER5L, MAP3K1, NPAS3, TRIM9, PIK3R1, ISL2, KCNJ12, GFRA1, RBM20, SEC22B, RNF44, SMG5, TMEM64, MAP2K4, FMO2, ADCY5, PAX8, ZDHHC5, ZBTB33, NOL6, PAG1, NCMAP, TLK2, LINC03122, SCUBE2,
CLSTN1, COPS7B, GABRB2, KCNJ10, SLC27A4, TMPRSS13, LSAMP, CELF1, ZNF618, GRIA1, ZNF652, ZNF805, ZKSCAN8, MXD4, HOXB6, MTMR3, PDK3, BEND4, PLXDC1, STX17, CCNT2, ST6GAL2, KLHL31, GPRIN3, USF3,
THRB, FMN1, ZNF655, CALN1, ARHGAP26, AAK1, BTBD9, FOXP4

Set: hsa-miR-924
microRNA 924. microRNAs (miRNAs) are short (20-24 nt) non-coding RNAs that are involved in post-transcriptional regulation of gene expression in multicellular organisms by affecting both the stability and translation of mRNAs. miRNAs are transcribed by RNA polymerase II as part of capped and polyadenylated primary transcripts (pri-miRNAs) that can be either protein-coding or non-coding. The primary transcript is cleaved by the Drosha ribonuclease III enzyme to produce an approximately 70-nt stem-loop precursor miRNA (pre-miRNA), which is further cleaved by the cytoplasmic Dicer ribonuclease to generate the mature miRNA and antisense miRNA star (miRNA*) products. The mature miRNA is incorporated into a RNA-induced silencing complex (RISC), which recognizes target mRNAs through imperfect base pairing with the miRNA and most commonly results in translational inhibition or destabilization of the target mRNA. The RefSeq represents the predicted microRNA stem-loop. [provided by RefSeq, Sep 2009] (NCBI Entrez Gene Database, 100126323)
Link: http://www.targetscan.org/cgi-bin/targetscan/vert_70/targetscan.cgi?mirg=hsa-miR-924
